Organism: Mus musculus
Source: Mouse Genome Informatics, Mammalian Phenotype annotations of single-gene genotypes

Genes whose perturbation gives this phenotype (3):
- Adcy1 (adenylate cyclase 1): Adcy1<brl>/Adcy1<brl> PMID:8596955
- Cacna1a (calcium channel, voltage-dependent, P/Q type, alpha 1A subunit): Cacna1a<tg>/Cacna1a<tg> PMID:25855180
- Ttpa (tocopherol (alpha) transfer protein): Ttpa<tm1Hsz>/Ttpa<tm1Hsz> PMID:11752462

Further genes annotated to more specific terms (1):
Serpine2

Phenotype: abnormal somatosensory cortex physiology
any functional anomaly of the area of the parietal lobe that lies posterior to the central sulcus and is concerned with receiving and processing general sensations from the body surface
Identifier: MP:0001908
Synonyms: abnormal somatic sensory cortex function; abnormal somatic sensory cortex physiology; abnormal somatosensory cortex function
Parent terms: is a abnormal nervous system physiology
Child terms with annotated genes: reduced NMDA receptor mediated synaptic activity in barrel cortex (1)
